GO term: microtubule
Organism: Mus musculus
Source: Gene Ontology annotations
Aspect: cellular component
Evidence codes: IBA biological aspect of ancestor; IC inferred by curator; IDA direct assay; IEA electronic annotation; IGI genetic interaction; ISO sequence orthology; ISS sequence or structural similarity; NAS non-traceable author statement; TAS traceable author statement
Any of the long, generally straight, hollow tubes of internal diameter 12-15 nm and external diameter 24 nm found in a wide variety of eukaryotic cells; each consists (usually) of 13 protofilaments of polymeric tubulin, staggered in such a manner that the tubulin monomers are arranged in a helical pattern on the microtubular surface, and with the alpha/beta axes of the tubulin subunits parallel to the long axis of the tubule; exist in equilibrium with pool of tubulin monomers and can be rapidly assembled or disassembled in response to physiological stimuli; concerned with force generation, e.g. in the spindle.
Identifier: GO:0005874
Synonyms: microtubuli; microtubulus
Parent terms: is a polymeric cytoskeletal fiber; part of microtubule cytoskeleton
Child terms with annotated genes: spindle microtubule (81); nuclear microtubule (1); cytoplasmic microtubule (132); dendritic microtubule (5); microtubule end (37)

Genes annotated directly (63):
- Bin1 (bridging integrator 1): located in, ISS
- Pycard (PYD and CARD domain containing): located in, NAS PMID:27911804
- Gas2l1 (growth arrest-specific 2 like 1): colocalizes with, IDA PMID:12584248; ISO
- Kif14 (kinesin family member 14): is active in, IBA | located in, IEA; ISO PMID:23209302
- Cenpe (centromere protein E): is active in, IBA | located in, ISO
- Sybu (syntabulin (syntaxin-interacting)): colocalizes with, IEA; ISO | located in, ISO; IEA
- Dnm1l (dynamin 1-like): colocalizes with, IEA; ISO | is active in, IBA | located in, ISO
- Fhdc1 (FH2 domain containing 1): located in, IDA PMID:18815276; IEA; ISO
- Aspm: located in, IDA (part of oocyte) PMID:23152892; IEA
- Radil (Ras association and DIL domains): is active in, IBA | located in, IEA; ISO PMID:23209302
- Igbp1 (immunoglobulin (CD79A) binding protein 1): located in, IGI with UniProtKB:O15344 PMID:11806752; IGI with UniProtKB:Q9UJV3 PMID:11806752
- Cdk5rap3 (CDK5 regulatory subunit associated protein 3): colocalizes with, ISS; IEA; ISO
- Shtn1 (shootin 1): located in, IEA; ISO PMID:23864681
- Tubb5 (tubulin, beta 5 class I): is active in, IBA | located in, IDA PMID:15121885; IEA; ISO
- Clasp2 (CLIP associating protein 2): colocalizes with, ISO | located in, IDA PMID:28550165; ISS; ISO
- Cdk2ap2 (cyclin dependent kinase 2 associated protein 2): is active in, IBA | located in, IDA PMID:12944431
- Bcl2l11 (BCL2 like 11): colocalizes with, ISO
- Mefv (Mediterranean fever): located in, NAS PMID:27911804
- Hsph1 (heat shock 105kDa/110kDa protein 1): colocalizes with, IDA PMID:12749852
- Nin (ninein): located in, IDA PMID:17227889
- Cnp (2',3'-cyclic nucleotide 3' phosphodiesterase): is active in, ISS (part of cell cortex); ISO | located in, ISO
- Mtcl2: is active in, IBA | located in, IDA PMID:28550165; ISS; IEA; ISO
- Apc (APC, WNT signaling pathway regulator): colocalizes with, ISO | located in, ISO
- Mid2 (midline 2): colocalizes with, IBA; ISO | is active in, ISO | located in, ISO
- Katnal1 (katanin p60 subunit A-like 1): located in, IEA; ISS; ISO
- Synj1 (synaptojanin 1): colocalizes with, ISS (part of retina) | located in, ISO
- Akna (AT-hook transcription factor): is active in, IBA | located in, IDA PMID:30787442
- Map1s (microtubule-associated protein 1S): is active in, IDA (part of glutamatergic neuron; part of dendrite) PMID:30266824; ISS (part of glutamatergic neuron; part of dendrite); IBA | located in, IEA; ISO; ISO PMID:22523538
- Kif2a (kinesin family member 2A): colocalizes with, IEA; ISO | is active in, IBA
- Fgf13 (fibroblast growth factor 13): located in, IDA PMID:22726441
- Dyrk1a (dual-specificity tyrosine phosphorylation regulated kinase 1a): colocalizes with, ISO
- Togaram1 (TOG array regulator of axonemal microtubules 1): colocalizes with, IDA PMID:26378256
- Ttl (tubulin tyrosine ligase): located in, IC PMID:15899979; IEA
- Dpysl2 (dihydropyrimidinase-like 2): colocalizes with, ISS; ISO
- Sarm1 (sterile alpha and HEAT/Armadillo motif containing 1): located in, IDA PMID:17724133
- Gas2l2 (growth arrest-specific 2 like 2): colocalizes with, ISS; ISO
- Mapre2 (microtubule-associated protein, RP/EB family, member 2): is active in, IDA (part of glutamatergic neuron; part of dendrite) PMID:30266824; ISS (part of glutamatergic neuron; part of dendrite)
- Tubb1 (tubulin, beta 1 class VI): is active in, IBA | located in, IDA (part of megakaryocyte) PMID:18347012; IEA
- Polb (polymerase (DNA directed), beta): located in, IEA; ISO PMID:15725623
- Bag2 (BCL2-associated athanogene 2): colocalizes with, IDA (part of hippocampal neuron; part of axon; part of hippocampal neuron; part of dendrite) PMID:19228967
- Map7d2 (MAP7 domain containing 2): located in, IDA PMID:35470240
- Mapre3 (microtubule-associated protein, RP/EB family, member 3): colocalizes with, IDA PMID:17310996
- Tuba8 (tubulin, alpha 8): is active in, IBA | located in, TAS PMID:10772959; IEA
- Capn6 (calpain 6): located in, IDA PMID:17210638; IEA
- Dysf (dysferlin): located in, IDA PMID:20405035
- Matcap1: is active in, ISS; IEA; ISO
- Tppp (tubulin polymerization promoting protein): colocalizes with, IDA PMID:18028908; IBA; IEA; ISO
- Ttll1 (tubulin tyrosine ligase-like 1): is active in, IEA; ISO
- Cep57 (centrosomal protein 57): located in, IEA; ISO; ISS PMID:12717444
- Kif5a (kinesin family member 5A): is active in, IBA | located in, ISO
- Mapre1 (microtubule-associated protein, RP/EB family, member 1): is active in, ISO | located in, IDA PMID:18854161; ISS; IEA; ISO
- Wdr47 (WD repeat domain 47): located in, IDA (part of neuron) PMID:22523538; IEA
- Ccdc66 (coiled-coil domain containing 66): is active in, IBA | located in, ISS; IEA; ISO
- Tppp2 (tubulin polymerization-promoting protein family member 2): colocalizes with, IBA
- Dnm2 (dynamin 2): is active in, IBA | located in, ISS; ISO
- Tppp3 (tubulin polymerization-promoting protein family member 3): colocalizes with, IBA
- Kif1a (kinesin family member 1A): is active in, IBA | located in, ISO
- Kcnab2 (potassium voltage-gated channel, shaker-related subfamily, beta member 2): colocalizes with, ISS | located in, ISO
- Macf1 (microtubule-actin crosslinking factor 1): is active in, IBA | located in, IDA PMID:18854161; IDA PMID:21295697; IEA; ISO
- Dpp9 (dipeptidylpeptidase 9): located in, ISO | part of, IEA
- Clip1 (CAP-GLY domain containing linker protein 1): located in, IDA PMID:18854161; ISO
- Trip10 (thyroid hormone receptor interactor 10): located in, TAS PMID:12192036
- Casp1 (caspase 1): located in, NAS PMID:27911804

Genes annotated directly: located in, ISO (24):
- Apoe (apolipoprotein E)
- Arhgap4 (Rho GTPase activating protein 4)
- Baiap2 (brain-specific angiogenesis inhibitor 1-associated protein 2)
- Bex6 (brain expressed family member 6)
- Cct6a (chaperonin containing TCP1 subunit 6A)
- Cdk5 (cyclin dependent kinase 5)
- Daxx (Fas death domain-associated protein)
- Dctn3 (dynactin 3)
- Dcx (doublecortin)
- Grip1 (glutamate receptor interacting protein 1)
- Gsk3a (glycogen synthase kinase 3 alpha)
- Gsk3b (glycogen synthase kinase 3 beta)
- Iqgap2 (IQ motif containing GTPase activating protein 2)
- Map2k2 (mitogen-activated protein kinase kinase 2)
- Map3k11 (mitogen-activated protein kinase kinase kinase 11)
- Mapt (microtubule-associated protein tau)
- Marcks (myristoylated alanine rich protein kinase C substrate)
- Nav3 (neuron navigator 3)
- Ror2 (receptor tyrosine kinase-like orphan receptor 2)
- Slc8a1 (solute carrier family 8 (sodium/calcium exchanger), member 1)
- Slc8a2 (solute carrier family 8 (sodium/calcium exchanger), member 2)
- Spag4 (sperm associated antigen 4)
- Tiam1 (T cell lymphoma invasion and metastasis 1)
- Wdr44 (WD repeat domain 44)

Genes annotated directly: located in, IEA (6):
- Spast (spastin)
- Atat1 (alpha tubulin acetyltransferase 1)
- Tubg1 (tubulin, gamma 1)
- Tpx2 (TPX2, microtubule-associated)
- Nusap1 (nucleolar and spindle associated protein 1)
- Cspp1 (centrosome and spindle pole associated protein 1)

Genes annotated directly: located in, IEA; ISO (21):
Cct2, Cct3, Cct4, Cct5, Cct7, Cct8, Dctn1, Dlg1, Dync1h1, Dync1i2, Dync2h1, Hdac6, Iqgap1, Kif11, Lrpprc, Mid1, Ndrg1, Septin9, Tcp1, Tcp11l1, Tubg2

Genes annotated directly: located in, ISS; IEA; ISO (6):
Arhgef2, Cdk5rap2, Eml1, Katnal2, Katnb1, Sirt2

Genes annotated directly: located in, ISO; IEA (7):
- Dvl1 (dishevelled segment polarity protein 1)
- Hspa8 (heat shock protein family A (Hsp70) member 8)
- Disc1 (disrupted in schizophrenia 1)
- Mt3 (metallothionein 3)
- Slc8a3 (solute carrier family 8 (sodium/calcium exchanger), member 3)
- Map2k1 (mitogen-activated protein kinase kinase 1)
- Eif3a (eukaryotic translation initiation factor 3, subunit A)

Genes annotated directly: is active in, ISO (4):
Lrrc49 Map4 Tpgs1 Tpgs2

Genes annotated directly: is active in, IBA (40):
Kif12, Dcdc2a, Kifc1, Mtcl1, Kif3a, Kif21b, Kif21a, Kif24, Kif20b, Kif5b, Kif1b, Kif1c, Kif22, Aknad1, Mtcl3, Kif27, Kif7, Kif20a, Kifc5b, Kif15, Kif2b, Dcdc2c, Kifc2, Kif2c, Kif13a,
Kif3c, Kif19a, Dnm3, Kif28, Kif5c, Kif3b, Kif19b, Kif6, Kif13b, Dnm1, Opa1, Kif23, Kif17, Dcdc2b, Kif16b

Genes annotated directly: is active in, IBA | located in, IEA; ISO (14):
Drc4, Tubb6, Tubb3, Fsd1, Tuba1a, Tubb2a, Kif9, Tuba1b, Map6, Tubb2b, Map1b, Tubb4b, Tuba4a, Tubb4a

Genes annotated directly: is active in, IBA | located in, IEA (6):
Map1a, Map6d1, Tuba1c, Tubal3, Tubd1, Tube1

Genes annotated directly: located in, ISS; ISO (7):
- Bex4 (brain expressed X-linked 4)
- Camsap1 (calmodulin regulated spectrin-associated protein 1)
- Cfap100 (cilia and flagella associated protein 100)
- Crhbp (corticotropin releasing hormone binding protein)
- Eml4
- Mta1 (metastasis associated 1)
- Spef1 (sperm flagellar 1)

Complexes and other annotated entities (1):
- Pyrin inflammasome: located in, NAS PMID:27911804

Further genes annotated to more specific terms (185):
Abraxas2, Apc2, Arfgef2, Arhgap18, Arl3, Arl6, Aurka, Aurkb, Aurkc, Bbln, Bcas3, Bcl10, Bicd1, Birc5, Bod1, Bysl, Calm1, Calm2, Calm3, Camsap2, Camsap3, Ccdc57, Ccsap, Cdk1, Cenpv,
Cep162, Cep295, Cep57l1, Cfap107, Cfap126, Cfap141, Cfap144, Cfap161, Cfap20, Cfap206, Cfap210, Cfap276, Cfap45, Cfap52, Cfap53, Cfap68, Cfap77, Cfap90, Cfap95, Cfap96, Chmp1a, Chmp1b, Chmp2a, Chmp2b, Chmp3,
Chmp4b, Chmp4c, Chmp5, Chmp6, Chmp7, Cimap1d, Cimip2a, Cimip2b, Cimip2c, Ckap5, Clasp1, Clip2, Clip3, Clip4, Clmp, Cltc, Csnk1d, Cul3, Cyld, Cyp2a12, Cyp2a22, Cyp2a4, Cyp2a5, Dcxr, Dnai7,
Drd4, Dst, Dusp21, Dynlt3, Efcab6, Efhb, Efhc1, Efhc2, Eml3, Enkd1, Enkur, Fam110a, Fam161a, Fam161b, Gramd2b, Gtse1, Haus1, Haus2, Haus3, Haus4, Haus5, Haus6, Haus7, Haus8, Hid1,
Hnrnpu, Ift70a1, Ift70a2, Ift70b, Kif18a, Kif18b, Kifap3, Klhl21, Klhl22, Knstrn, Kntc1, Map10, Map9, Misp, Mns1, Mtus2, Nckap5, Nckap5l, Nme7, Numa1, Pacrg, Pafah1b1, Parp4, Pde4dip, Pierce1,
Pierce2, Plk1, Psrc1, Rab11a, Rab3d, Reep1, Reep2, Reep3, Reep4, Ribc1, Ribc2, Rmdn1, Rmdn2, Rmdn3, Rnf4, Rpgrip1l, Saa1, Saa2, Saa3, Saxo1, Saxo2, Saxo4, Sctr, Selenos, Septin2,
Serp1, Ska1, Ska2, Ska3, Slain1, Slain2, Snph, Spaca9, Spag5, Spag8, Spmip10, Spmip11, Spmip5, Spmip6, Spmip8, Spmip9, Spry2, Srprb, Svil, Synj2, Tbcb, Tekt1, Tekt2, Tekt3, Tekt4,
Tekt5, Tektip1, Tektl1, Tmem214, Togaram2, Tpt1, Trpv4, Tubgcp3, Zfp804a, Zw10
